Compound: WAY-322326
Species: Homo sapiens
Database: Probes & Drugs

Targets (5):
- HSD17B10 (hydroxysteroid 17-beta dehydrogenase 10): biochemical pActivity 4.9
- ALDH1A1 (aldehyde dehydrogenase 1 family member A1): biochemical pActivity 5.15
- HPGD (15-hydroxyprostaglandin dehydrogenase): biochemical pActivity 4.6
- MAPT (microtubule associated protein tau): biochemical pActivity 5.75
- KDM4E (lysine demethylase 4E): biochemical pActivity 5.15
